GO term: complement component C5a receptor activity
Species: Mus musculus
Database: Gene Ontology annotations
Description: Combining with the C5a product of the complement cascade and transmitting the signal from one side of the membrane to the other to initiate a change in cell activity.
Identifier: GO:0004878
Parent terms: is a opsonin receptor activity; is a complement receptor activity
Aspect: molecular function
Evidence codes: IBA biological aspect of ancestor; IDA direct assay; IEA electronic annotation; ISO sequence orthology; ISS sequence or structural similarity

Genes annotated directly (3):
- C5ar2 (complement component 5a receptor 2): enables, IBA
- C3ar1 (complement component 3a receptor 1): enables, IBA
- C5ar1 (complement component 5a receptor 1): enables, IDA PMID:1401897; IDA PMID:19561098; ISS; IBA; 2 more
